GO0009143 nucleoside triphosphate catabolic process
Homo sapiens, miEAA, miRWalk GO mature

microRNAs (8):
hsa-let-7b-5p, hsa-miR-1-3p, hsa-miR-106b-5p, hsa-miR-124-3p, hsa-miR-17-5p, hsa-miR-26b-5p, hsa-miR-34a-5p, hsa-miR-615-3p
